Set: mitochondrial matrix
Species: Homo sapiens
Database: Harmonizome dataset GO Cellular Component Annotations 2015
Description: The gel-like material, with considerable fine structure, that lies in the matrix space, or lumen, of a mitochondrion. It contains the enzymes of the tricarboxylic acid cycle and, in some organisms, the enzymes concerned with fatty acid oxidation. (Gene Ontology, GO_0005759)
Link: http://amigo.geneontology.org/amigo/term/GO:0005759
Set type: cellular component

Genes (263):
ACSM1, PRDX5, HSPE1, POLG2, FDX1, ATXN3L, TFAM, PDSS1, PIN4, NT5M, ACO2, MTRF1L, PCK2, SARDH, GPT2, RARS2, PABPC5, PDHA2, SDHAF1, GLYAT, PDK1, FH, CA5A, PRDX3, LRRK2,
PITRM1, OAT, DARS2, DHFR2, HMGCL, ALAS2, MMUT, BDH1, GFM2, MRPL58, PYCR1, COASY, BCL2L1, ETFA, OXCT1, CLPX, CS, ALDH5A1, ETHE1, NAGS, DHRS2, IBA57, PARK7, HARS2, DLST,
GRPEL1, DLD, BCKDHB, HSD17B8, MIPEP, SHMT2, BTD, TXN2, ATP5PB, HSPA1L, BCO2, ACAT1, HIBADH, ACSM3, ACSS1, D2HGDH, AADAT, TIMM44, ECI1, DBT, PDE2A, ALKBH7, PPA2, AUH, SIRT5,
GOT2, SUCLA2, PPM1K, AK3, GUF1, FDXR, IARS2, ETFB, SDHAF2, CYP11A1, OGDH, PDPR, TARS2, NDUFA10, GARS1, ABAT, PDP2, FLAD1, NDUFAB1, MMAA, ADPRS, LONP1, SIRT4, SOD1, TYMS,
HADH, CCAR2, PDK4, GFM1, PDHX, ADHFE1, PCCA, PMPCA, AASS, PDP1, ME2, HAGH, MTERF1, GLS, NARS2, TWNK, TFB2M, AGXT, UQCC2, ATXN3, TK2, ACADS, PRIMPOL, CBR4, SUCLG2,
LYRM7, NUDT9, GLUD1, DTYMK, SDHAF3, TXNRD2, PARG, PAM16, IVD, HSD17B10, LARS2, ATG4D, ALDH6A1, PARS2, PC, FARS2, ACSM5, OTC, DMGDH, BCAT2, COQ3, MDH2, RAD51, PRDX1, MTG1,
ALDH2, SUCLG1, CYP27A1, FECH, ETFDH, CLPP, GPX1, ECHS1, CPS1, GSR, PDHB, MRRF, HSPD1, ALDH7A1, TRMT5, MLYCD, SIRT3, ATP5F1B, AGXT2, PCCB, WARS2, SUPV3L1, ATP5F1E, THEM5, MCCC1,
PTCD1, ACADVL, SDHAF4, SSBP1, GADD45GIP1, ACADSB, PMPCB, NFS1, ACAD8, ATP5F1C, PDK2, DNAJA3, ACADL, NR3C1, IDH3B, BCKDHA, FPGS, BLOC1S1, MCCC2, CARS2, ERAL1, SHC1, MMAB, ALDH1B1, MARS2,
TDRD7, IDH3G, DGUOK, GCDH, MCEE, MTERF2, DUSP21, PDE12, CA5B, TRAP1, MTG2, GRPEL2, ARG2, ALAS1, YARS2, LYRM4, PRODH, TMLHE, POLRMT, ME3, ACSM2A, NDUFA9, OGDHL, ALDH4A1, IDH2,
TST, TEFM, HIBCH, ACSM2B, ETFBKMT, C1QBP, IDH3A, KARS1, EARS2, PPIF, FDX2, ACSM4, CHPF, SOD2, HMGCS2, MALSU1, GLS2, MCL1, PDK3, NUDT1, ISCU, ATP5F1A, PDSS2, PDHA1, REXO2,
DLAT, ERBB4, DECR1, CASQ1, ACADM, FXN, TFB1M, ATP5F1D, SUOX, TP53, SARS2, GSTK1, QARS
